Organism: Homo sapiens
Source: Human Phenotype Ontology gene annotations

Genes with this phenotype in their diseases (23):
- ACTN2 (actinin alpha 2): dilated cardiomyopathy 1AA (OMIM:612158, 1/1)
- COX8A (cytochrome c oxidase subunit 8A): mitochondrial complex IV deficiency, nuclear type 15 (OMIM:619059, 1/1)
- DSP (desmoplakin): arrhythmogenic cardiomyopathy with wooly hair and keratoderma (OMIM:605676, 2/12)
- ERCC4 (ERCC excision repair 4, endonuclease catalytic subunit): XFE progeroid syndrome (OMIM:610965, 1/1)
- EXOC8 (exocyst complex component 8): neurodevelopmental disorder with microcephaly, seizures, and brain atrophy (OMIM:619076, 1/3)
- FGA (fibrinogen alpha chain): congenital afibrinogenemia (OMIM:202400, 1/10)
- FGB (fibrinogen beta chain): congenital afibrinogenemia (OMIM:202400, 1/10)
- FGG (fibrinogen gamma chain): congenital afibrinogenemia (OMIM:202400, 1/10)
- FHL1 (four and a half LIM domains 1): myopathy, reducing body, X-linked, early-onset, severe (OMIM:300717, 1/2)
- GFAP (glial fibrillary acidic protein): Alexander disease (OMIM:203450, 5/11)
- IL6ST (interleukin 6 cytokine family signal transducer): Stuve-Wiedemann syndrome 2 (OMIM:619751, 1/6)
- MADD: deeah syndrome (OMIM:619004, 1/14)
- MALT1 (MALT1 paracaspase): combined immunodeficiency due to MALT1 deficiency (OMIM:615468, 2/2)
- MDFIC (MyoD family inhibitor domain containing): lymphatic malformation 12 (OMIM:620014, 1/7)
- MFSD2A (MFSD2 lysolipid transporter A, lysophospholipid): microcephaly 15, primary, autosomal recessive (OMIM:616486, 1/3)
- OAS1 (2'-5'-oligoadenylate synthetase 1): pulmonary alveolar proteinosis with hypogammaglobulinemia (OMIM:618042, 1/5)
- PET100 (PET100 cytochrome c oxidase chaperone): mitochondrial complex IV deficiency, nuclear type 12 (OMIM:619055, 1/10)
- PEX2 (peroxisomal biogenesis factor 2): peroxisome biogenesis disorder 5A (Zellweger) (OMIM:614866, 1/4)
- PSMB8 (proteasome 20S subunit beta 8): proteasome-associated autoinflammatory syndrome 1 (OMIM:256040, 1/9)
- SATB1 (SATB homeobox 1): KOHLSCHUTTER-TONZ SYNDROME-LIKE (OMIM:619229, 4/25)
- SLC25A22 (solute carrier family 25 member 22): developmental and epileptic encephalopathy, 3 (OMIM:609304, 1/4)
- SOST (sclerostin): craniodiaphyseal dysplasia, autosomal dominant (OMIM:122860, 1/1)
- TPI1 (triosephosphate isomerase 1): triosephosphate isomerase deficiency (OMIM:615512, 1/2)

Phenotype: Death in adolescence
Death during adolescence, the period between childhood and adulthood (roughly between the ages of 10 and 16 years).
Identifier: HP:0011421
Parent terms: is a Age of death
